Organism: Rattus norvegicus
Source: Alliance of Genome Resources disease annotations
Further genes annotated only to more specific terms: 437
Evidence codes: IEA electronic annotation

Associated genes (4):
- Xist (X inactive specific transcript): implicated via orthology, IEA based on XIST (Hsa)
- Ar (androgen receptor): implicated via orthology, IEA based on AR (Hsa)
- Ikbkg (inhibitor of nuclear factor kappa B kinase regulatory subunit gamma): implicated via orthology, IEA based on IKBKG (Hsa)
- L1cam (L1 cell adhesion molecule): implicated via orthology, IEA based on L1CAM (Hsa)

Disease: X-linked monogenic disease
A monogenic disease that has material basis in mutations in genes on the X chromosome.
Identifier: DOID:0050735
Synonyms: Genetic Diseases, X Chromosome Linked; X-linked disease; X-linked genetic disease; X-linked inheritance
Parent terms: is a monogenic disease
Child terms with annotated genes: X-linked nonsyndromic deafness (10); Ogden syndrome (4); X-linked hereditary ataxia (2); congenital nonspherocytic hemolytic anemia 1 (1); dilated cardiomyopathy 3C (1); X-linked cleft palate with or without ankyloglossia (1); developmental and epileptic encephalopathy 90 (1); X-linked spermatogenic failure 5 (2); X-linked spermatogenic failure 6 (1); X-linked spermatogenic failure 8 (1); X-linked dominant disease (63); X-linked recessive disease (261); ovarian dysgenesis 2 (1); reducing body myopathy 1B (1); VEXAS syndrome (1); primary ovarian insufficiency 1 (1); cataract 40 (1); retinitis pigmentosa 3 (3); retinitis pigmentosa 2 (2); dilated cardiomyopathy 3B (1); X-linked cone-rod dystrophy 1 (1); X-linked exudative vitreoretinopathy 2 (1); X-linked cardiac valvular dysplasia (1); 46,XY sex reversal 2 (1); X-linked panhypopituitarism (2); TARP syndrome (1); Melnick-Needles syndrome (1); syndromic microphthalmia 13 (2); Abruzzo-Erickson syndrome (1); X-linked reticulate pigmentary disorder (1); Meester-Loeys syndrome (1); congenital bilateral absence of vas deferens (2); X-linked thrombophilia due to factor IX defect (1); McLeod syndrome (1); X-linked retinitis pigmentosa and sinorespiratory infections (1); alpha-thalassemia myelodysplasia syndrome (1); terminal osseous dysplasia (1); corpus callosum agenesis-abnormal genitalia syndrome (1); X-linked lissencephaly 2 (1); X-linked lissencephaly 1 (1); favism (1); Fabry disease (6); androgen insensitivity syndrome (3); combined T cell and B cell immunodeficiency (27); Isolated Noncompaction of the Ventricular Myocardium (15); X-Linked Macular Dystrophy (1); X-Linked Intellectual Developmental Disorders (158); Congenital Heart Defects, X-Linked (1); Epilepsy, X-linked, with or without impaired intellectual development and dysmorphic features (1); ornithine carbamoyltransferase deficiency (2); Choroideremia (2)
